# NON RARE IN EUROPE: Dementia with Lewy body ORPHA:1648

Organism: Homo sapiens
Source: Enrichr library Orphanet Augmented 2021
Set type: genes associated with a disease
Resource: http://www.orphadata.org/

Genes (104):
- LGI3 (leucine rich repeat LGI family member 3)
- SYNGR1 (synaptogyrin 1)
- FAM163B (family with sequence similarity 163 member B)
- CRTAC1 (cartilage acidic protein 1)
- MMD2 (monocyte to macrophage differentiation associated 2)
- CERS1 (ceramide synthase 1)
- EDNRB (endothelin receptor type B)
- SH3GL2 (SH3 domain containing GRB2 like 2, endophilin A1)
- LYNX1 (Ly6/neurotoxin 1)
- SCN4B (sodium voltage-gated channel beta subunit 4)
- SYN1 (synapsin I)
- ADCY8 (adenylate cyclase 8)
- FXYD6 (FXYD domain containing ion transport regulator 6)
- KCNF1 (potassium voltage-gated channel modifier subfamily F member 1)
- LRRC4B (leucine rich repeat containing 4B)
- SDC3 (syndecan 3)
- SULT4A1 (sulfotransferase family 4A member 1)
- PNMA8B (PNMA family member 8B)
- SIRPA (signal regulatory protein alpha)
- PLTP (phospholipid transfer protein)
- TMEM179 (transmembrane protein 179)
- SLC8A2 (solute carrier family 8 member A2)
- CHST1 (carbohydrate sulfotransferase 1)
- JPH4 (junctophilin 4)
- HTRA1 (HtrA serine peptidase 1)
- CAMK1G (calcium/calmodulin dependent protein kinase IG)
- PTPRN (protein tyrosine phosphatase receptor type N)
- PHF24 (PHD finger protein 24)
- DIRAS1 (DIRAS family GTPase 1)
- PLPPR4 (phospholipid phosphatase related 4)
- NSG2 (neuronal vesicle trafficking associated 2)
- HAPLN4 (hyaluronan and proteoglycan link protein 4)
- FAIM2 (Fas apoptotic inhibitory molecule 2)
- FBLL1 (fibrillarin like rRNA 2'-O-methyltransferase 1)
- TMEM151A (transmembrane protein 151A)
- TCEAL5 (transcription elongation factor A like 5)
- GAP43 (growth associated protein 43)
- IGSF21 (immunoglobin superfamily member 21)
- MRAS (muscle RAS oncogene homolog)
- SYN2 (synapsin II)
- PLP1 (proteolipid protein 1)
- UCHL1 (ubiquitin C-terminal hydrolase L1)
- SNCA (synuclein alpha)
- NEFM (neurofilament medium chain)
- LINGO1 (leucine rich repeat and Ig domain containing 1)
- HSD17B14 (hydroxysteroid 17-beta dehydrogenase 14)
- FAM43B (family with sequence similarity 43 member B)
- CA10 (carbonic anhydrase 10 (inactive))
- SLC39A12 (solute carrier family 39 member 12)
- TPBGL (trophoblast glycoprotein like)
- GBA1 (glucosylceramidase beta 1)
- GPR162 (G protein-coupled receptor 162)
- CRMP1 (collapsin response mediator protein 1)
- CALY (calcyon neuron specific vesicular protein)
- PLD3 (phospholipase D family member 3)
- ATP2B3 (ATPase plasma membrane Ca2+ transporting 3)
- NYAP1 (neuronal tyrosine phosphorylated phosphoinositide-3-kinase adaptor 1)
- LY6H (lymphocyte antigen 6 family member H)
- FNDC4 (fibronectin type III domain containing 4)
- STXBP1 (syntaxin binding protein 1)
- SNAP25 (synaptosome associated protein 25)
- SLC6A1 (solute carrier family 6 member 1)
- CNP (2',3'-cyclic nucleotide 3' phosphodiesterase)
- CADM3 (cell adhesion molecule 3)
- BRINP1 (BMP/retinoic acid inducible neural specific 1)
- APOE (apolipoprotein E)
- ATP6V0A1 (ATPase H+ transporting V0 subunit a1)
- ABCG4 (ATP binding cassette subfamily G member 4)
- NACAD (NAC alpha domain containing)
- OLFM1 (olfactomedin 1)
- BAALC (BAALC binder of MAP3K1 and KLF4)
- SPP1 (secreted phosphoprotein 1)
- PNMA6A (PNMA family member 6A)
- SLC22A17 (solute carrier family 22 member 17)
- TCEAL2 (transcription elongation factor A like 2)
- SMIM10L2B (small integral membrane protein 10 like 2B)
- GPRC5B (G protein-coupled receptor class C group 5 member B)
- C1QL2 (complement C1q like 2)
- TMEM59L (transmembrane protein 59 like)
- CACNG7 (calcium voltage-gated channel auxiliary subunit gamma 7)
- ASTN1 (astrotactin 1)
- VSTM2B (V-set and transmembrane domain containing 2B)
- NKAIN4 (sodium/potassium transporting ATPase interacting 4)
- PHYHIP (phytanoyl-CoA 2-hydroxylase interacting protein)
- SLC1A3 (solute carrier family 1 member 3)
- CPE (carboxypeptidase E)
- SNCB (synuclein beta)
- ASIC2 (acid sensing ion channel subunit 2)
- RTL8C (retrotransposon Gag like 8C)
- RTN1 (reticulon 1)
- ENHO (energy homeostasis associated)
- TCEAL6 (transcription elongation factor A like 6)
- NGB (neuroglobin)
- ADGRA1 (adhesion G protein-coupled receptor A1)
- LRP1 (LDL receptor related protein 1)
- HPCA (hippocalcin)
- TUBB2A (tubulin beta 2A class IIa)
- FAM20C (FAM20C golgi associated secretory pathway kinase)
- PEA15 (proliferation and apoptosis adaptor protein 15)
- MT3 (metallothionein 3)
- TMEM235 (transmembrane protein 235)
- RUSC2 (RUN and SH3 domain containing 2)
- CNRIP1 (cannabinoid receptor interacting protein 1)
- CADM4 (cell adhesion molecule 4)
